epidermolytic palmoplantar keratoderma 2
Rattus norvegicus, Alliance of Genome Resources disease annotations

An epidermolytic palmoplantar keratoderma that has material basis in heterozygous mutation in the KRT1 gene on chromosome 12q13.13.

Identifier: DOID:0070551
Synonyms: EPPK2
Parent terms: is a autosomal dominant disease; is a epidermolytic palmoplantar keratoderma
Evidence codes: IEA electronic annotation

Associated genes (1):
- Krt1 (keratin 1): implicated via orthology, IEA based on KRT1 (Hsa)
